# Ehlers-Danlos syndrome periodontal type 2

Organism: Homo sapiens
Source: Rat Genome Database disease ontology annotations
Evidence codes: IAGP association of genotype and phenotype

An Ehlers-Danlos syndrome that has material basis in heterozygous mutation in the C1S gene on chromosome 12p13.

Genes annotated directly (2):
- C1R (complement C1r): IAGP from ClinVar PMID:25741868; IAGP from ClinVar PMID:27745832
- C1S (complement C1s): IAGP from ClinVar; IAGP from OMIM; IAGP from ClinVar PMID:25741868; 2 more

Identifier: DOID:0080987
Synonyms: EDSPD2
Parent terms: is a autosomal dominant disease; is a Ehlers-Danlos syndrome; is a periodontitis
